Abnormal Mandibular Angle Morphology MP:0004596
Mus musculus, Enrichr library MGI Mammalian Phenotype Level 4 2024

Set type: genes associated with a phenotype
Resource: http://www.informatics.jax.org/

Genes (11):
Dlx5, Dlx6, Gsc, Irf6, Ror2, Rspo2, Slc10a7, Tbx15, Trps1, Wdr19, Zeb1
